# Knobloch Syndrome Type II

Organism: Rattus norvegicus
Source: Rat Genome Database disease ontology annotations
Evidence codes: ISO sequence orthology

Genes annotated directly (1):
- Pak2 (p21 (RAC1) activated kinase 2): ISO from OMIM; ISO from ClinVar PMID:25741868

Identifier: DOID:9000127
Synonyms: KNO2; Knobloch Syndrome 2
Parent terms: is a Knobloch Syndrome
